Organism: Homo sapiens
Source: Probes & Drugs

Targets (16):
- GABRA1 (gamma-aminobutyric acid type A receptor subunit alpha1): biochemical pActivity 5.35
- GABRA2 (gamma-aminobutyric acid type A receptor subunit alpha2): biochemical pActivity 5.35
- GABRA3 (gamma-aminobutyric acid type A receptor subunit alpha3): biochemical pActivity 5.35
- GABRA4 (gamma-aminobutyric acid type A receptor subunit alpha4): biochemical pActivity 5.35
- GABRA5 (gamma-aminobutyric acid type A receptor subunit alpha5): biochemical pActivity 5.35
- GABRA6 (gamma-aminobutyric acid type A receptor subunit alpha6): biochemical pActivity 5.35
- GABRB1 (gamma-aminobutyric acid type A receptor subunit beta1): biochemical pActivity 5.35
- GABRB2 (gamma-aminobutyric acid type A receptor subunit beta2): biochemical pActivity 5.35
- GABRB3 (gamma-aminobutyric acid type A receptor subunit beta3): biochemical pActivity 5.35
- GABRD (gamma-aminobutyric acid type A receptor subunit delta): biochemical pActivity 5.35
- GABRE (gamma-aminobutyric acid type A receptor subunit epsilon): biochemical pActivity 5.35
- GABRG1 (gamma-aminobutyric acid type A receptor subunit gamma1): biochemical pActivity 5.35
- GABRG2 (gamma-aminobutyric acid type A receptor subunit gamma2): biochemical pActivity 5.35
- GABRG3 (gamma-aminobutyric acid type A receptor subunit gamma3): biochemical pActivity 5.35
- GABRP (gamma-aminobutyric acid type A receptor subunit pi): biochemical pActivity 5.35
- GABRQ (gamma-aminobutyric acid type A receptor subunit theta): biochemical pActivity 5.35

Compound: PD181751
